Organism: Macaca mulatta
Source: Gene Ontology annotations
Aspect: biological process
Evidence codes: IBA biological aspect of ancestor; IEA electronic annotation

Genes annotated directly (4):
- MTX2 (metaxin 2): involved in, IEA
- FLVCR1 (FLVCR choline and heme transporter 1): involved in, IBA
- SLC25A24 (solute carrier family 25 member 24): involved in, IEA
- SLC25A20 (solute carrier family 25 member 20): involved in, IBA

Further genes annotated to more specific terms (65):
- PRKN (parkin RBR E3 ubiquitin protein ligase)
- SFXN3 (sideroflexin 3)
- TIMM21
- HSPD1 (heat shock protein family D (Hsp60) member 1)
- TIMM9
- VDAC1 (voltage dependent anion channel 1)
- TOMM20
- AGK (acylglycerol kinase)
- MPC1L
- MTCH1
- PINK1 (PTEN induced kinase 1)
- TIMM10B
- UCP1 (uncoupling protein 1)
- SLC25A29 (solute carrier family 25 member 29)
- VDAC3 (voltage dependent anion channel 3)
- MPC2
- UCP3 (uncoupling protein 3)
- TIMM50
- VDAC2 (voltage dependent anion channel 2)
- CPT1B (carnitine palmitoyltransferase 1B)
- TOMM34
- CPT2 (carnitine palmitoyltransferase 2)
- TIMM29
- H9H2V1
- AIFM1 (apoptosis inducing factor mitochondria associated 1)
- SLC25A2 (solute carrier family 25 member 2)
- ABCB10 (ATP binding cassette subfamily B member 10)
- TOMM22
- MTCH2
- DNAJC19 (DnaJ heat shock protein family (Hsp40) member C19)
- F7HB91
- GRPEL2
- TIMM23
- SFXN1 (sideroflexin 1)
- UCP2 (uncoupling protein 2)
- TIMM44
- TOMM40
- LOC693438 (heat shock 60kDa protein 1 (chaperonin)-like)
- TIMM17A
- GFER (growth factor, augmenter of liver regeneration)
- TIMM10
- SLC25A38 (solute carrier family 25 member 38)
- TOMM7
- HSP90AA1 (heat shock protein 90 alpha family class A member 1)
- TIMM17B
- TIMM8A
- TOMM70
- ROMO1 (reactive oxygen species modulator 1)
- SFXN5 (sideroflexin 5)
- SLC25A40 (solute carrier family 25 member 40)
- TIMM22
- HSPA4 (heat shock protein family A (Hsp70) member 4)
- TOMM40L
- TOMM20L
- SFXN4 (sideroflexin 4)
- DNLZ (DNL-type zinc finger)
- F7H9E3
- DNAJC15 (DnaJ heat shock protein family (Hsp40) member C15)
- CCS (copper chaperone for superoxide dismutase)
- TIMM13
- SAMM50 (SAMM50 sorting and assembly machinery component)
- SLC25A39 (solute carrier family 25 member 39)
- CHCHD4 (coiled-coil-helix-coiled-coil-helix domain containing 4)
- GRPEL1
- MPC1

GO term: mitochondrial transport
Transport of substances into, out of or within a mitochondrion.
Identifier: GO:0006839
Parent terms: is a intracellular transport
Child terms with annotated genes: mitochondrion to lysosome vesicle-mediated transport (2); mitochondrial transmembrane transport (47); mitochondrial protein import pathway (42)
